# GO0005242 inward rectifier potassium channel activity

Organism: Mus musculus
Source: miEAA, miRWalk GO mature

microRNAs (15):
mmu-let-7b-5p, mmu-miR-124-3p, mmu-miR-149-5p, mmu-miR-15a-5p, mmu-miR-181a-5p, mmu-miR-19b-3p, mmu-miR-223-3p, mmu-miR-24-3p, mmu-miR-26a-5p, mmu-miR-297a-5p, mmu-miR-30e-5p, mmu-miR-340-5p, mmu-miR-362-5p, mmu-miR-425-5p, mmu-miR-758-3p
